GO term: mitochondrial outer membrane translocase complex assembly
Species: Candida albicans SC5314
Database: Gene Ontology annotations
Description: The aggregation, arrangement and bonding together of a set of components to form a mitochondrial outer membrane translocase complex.
Identifier: GO:0070096
Synonyms: mitochondrion outer membrane translocase complex assembly; TOM complex assembly
Parent terms: is a protein-containing complex assembly; part of outer mitochondrial membrane organization
Aspect: biological process
Evidence codes: IBA biological aspect of ancestor; IEA electronic annotation

Genes annotated directly (4):
- SAM37 (SAM complex subunit): involved in, IBA
- MIM1 (Mim1p): involved in, IBA
- CAALFM_CR00890CA (uncharacterized protein): acts upstream of or within, IEA | involved in, IBA
- MDM10 (Mdm10p): involved in, IBA
